# sulfiredoxin activity

Organism: Schizosaccharomyces pombe
Source: Gene Ontology annotations
Aspect: molecular function
Evidence codes: IBA biological aspect of ancestor; IDA direct assay; IEA electronic annotation

Catalysis of the reaction: peroxiredoxin-(S-hydroxy-S-oxocysteine) + ATP + 2 R-SH = peroxiredoxin-(S-hydroxycysteine) + ADP + phosphate + R-S-S-R.

Genes annotated directly (1):
- srx1 (sulfiredoxin): enables, IDA (has input tpx1) PMID:15824112; IEA; IBA

Identifier: GO:0032542
Synonyms: peroxiredoxin-(S-hydroxy-S-oxocysteine) reductase activity; sulphiredoxin activity
Parent terms: is a antioxidant activity; is a oxidoreductase activity, acting on a sulfur group of donors
